GO term: negative regulation of adenosine receptor signaling pathway
Species: Caenorhabditis elegans
Database: Gene Ontology annotations
Description: Any process that stops, prevents, or reduces the frequency, rate or extent of the adenosine receptor signaling pathway. The adenosine receptor pathway is the series of molecular signals generated as a consequence of an adenosine receptor binding to one of its physiological ligands.
Identifier: GO:0060169
Synonyms: negative regulation of adenosine receptor signalling pathway
Parent terms: is a negative regulation of G protein-coupled receptor signaling pathway; is a regulation of adenosine receptor signaling pathway
Regulates: negatively regulates G protein-coupled adenosine receptor signaling pathway
Aspect: biological process
Evidence codes: IBA biological aspect of ancestor

Genes annotated directly (1):
- adah-1 (adenosine deaminase): involved in, IBA
